Organism: Homo sapiens
Source: DrugCentral

Targets (4):
- ADRA1A (adrenoceptor alpha 1A): gpcr
- SLC18A2 (solute carrier family 18 member A2): inhibitor; mechanism of action; transporter
- ADRA2A (adrenoceptor alpha 2A): gpcr
- SLC6A2 (solute carrier family 6 member 2): releasing agent; mechanism of action; transporter

Compound: benzphetamine
